SKN
Homo sapiens, Harmonizome dataset COSMIC Cell Line Gene Mutation Profiles

A immortal human endometrium-derived cell line cell that has the characteristics: Estradiol-17 beta responsive leiomyosarcoma (Cell Line Ontology, CLO_0050881)

Set type: cell line
Association: gene-cell line associations by mutation of gene in cell line
Measurement: gene mutation by data aggregation

Genes (672):
FLG, VN1R2, TNFRSF8, MYT1, HCN4, CHFR, PTPRN, SCN3A, AHR, MUC12, CHST9, QSER1, MYO18B, FAAH2, QRICH2, EFCAB14, PCSK5, GOLGA2, KLB, CPNE7, BRICD5, NEDD4, GRWD1, TRPV3, ZNF212,
RBBP6, AMZ1, MYOT, ABCD4, CLK1, OR51B5, CYP4V2, RPL10L, GARS1, HCN1, CDH9, ZNF408, PPAN-P2RY11, NABP1, ANKRD55, SSH1, HBS1L, ABCA3, MAP3K20, LIN9, P2RY11, KCNMB1, PHF2, JMJD6, TNKS2,
WDR59, PCDHA8, TSC2, WSCD1, FOXD4, TJP2, PCDHA6, MYH2, KCNK9, JMJD7, SLC2A9, NISCH, IFT81, C2CD5, CDK5RAP1, BTN3A3, WDHD1, ADAR, ERH, ZBTB46, SPG11, PDLIM1, PPP3CA, RAPGEF6, EPS8L3,
C3AR1, HSPA4L, CDR2, NLRP2, MIIP, PCDHA11, COL11A2, VAV3, TGM3, IFI16, SLC39A12, DOCK2, DNAH12, DPYSL2, FER, P2RX2, POFUT3, TFPI2, VASP, CRISPLD2, ACSM1, MOGAT3, LAMA2, ATXN2, IFI27L2,
SERINC4, PRLR, COX7C, TLE5, SMC5, TRAF5, ABCC4, TSEN54, TMC5, CHRNB2, AHSG, PPP2R1B, YBX3, TUBA3C, TMEM232, DNAI3, TPSAB1, PKD1L1, SLC30A8, TIGD7, PCDHAC1, TNFSF15, DRD5, CLCNKA, SFMBT1,
HTR3A, SRPK2, TIMELESS, ANKS3, L2HGDH, PDZD4, FLT4, CCDC191, EPPK1, ZNF516, TNXB, SEMA5A, UNC5D, NHLRC3, COL13A1, ANXA6, MIR3654, MTFMT, FAM114A2, CDK13, LAMB2, AGBL2, TAB1, FES, EPS15,
FRG1BP, CCNF, SCYL1, OR1C1, NPY1R, METTL13, SCNN1B, TTC39B, KRTAP5-2, IGF1R, CAND1, DHX34, HAVCR1, CCDC18, ANKAR, MSMO1, PSMB11, SETBP1, CRYBG1, NEB, LONP1, PHTF2, PPP2R2A, FAM178B, PSG8,
LRP6, DLGAP5, VRTN, ENDOD1, TRIP11, CARMIL1, MTCL1, AKAP9, FIS1, UFSP2, CD52, LRRN1, UNC5A, SPP2, ATP8B1, B3GNT6, RPGRIP1L, CUBN, OVGP1, DHX30, MAGEC1, MARVELD2, DENND2D, ACP1, SLC52A3,
PTH1R, DNAH8, GABRP, FAP, HRC, KRTAP10-8, BCAN, LDLRAD3, PTEN, CYP1A1, PARD3B, WIZ, HIPK2, FTH1P19, MLYCD, HLX, FABP4, FLNC, SOWAHA, SMARCA2, PCDHB5, ZNF236, MAST1, ADAMTS17, SALL1,
PDE8B, DDX12P, AHCY, PPHLN1, SYTL5, TTLL2, CDC27, ABL1, PPP2R2B, VCP, HAPLN3, BBOX1, HRNR, CRNN, SYNM, ADGRV1, MICAL2, P4HA2, SNCAIP, PFKFB4, CFAP97, OR2M2, PCDH15, ANKHD1, ZFR,
FAM177A1, CCDC160, TGFBRAP1, STAG3, HTATIP2, MYSM1, ADAMTSL2, DNAH3, TRIQK, SYT10, PARVB, LRBA, OR51E2, BCL2L11, NCAPH2, TNS3, OR14C36, CEACAM4, TTN, SMARCA4, BLTP1, KLF8, FMN1, ORAI2, TLK1,
ARAP2, CCT8, DNTTIP2, RFPL2, MPP4, DUT, PKHD1L1, LRRC17, TDH, PTH2R, CASP7, P4HB, OR5M3, HEATR5A, GFOD2, RDH12, CXXC4, ITGA4, TP53, BRD10, PCDHA3, OPN4, CCDC144A, NSMAF, MAP2K5,
TTC21B, KIF20A, UBAP2, VWA3B, MTO1, PLEKHG2, FRS2, LRIT1, PKHD1, ZNF276, HLA-C, FAT3, IRX2, CEP85, CPS1, APBA2, INPP4B, INTS8, MELTF, ELAPOR2, CDH26, HGF, REG3A, CPAMD8, OOSP2,
DMBT1, PCF11, PLD4, POLA1, EDEM2, NRF1, MUC16, PMS2P1, ZBP1, MUC17, MIEF1, TRMT2A, RFX6, COG7, LZTR1, PCDH11X, SNF8, PRAMEF1, DOCK10, PCDHB12, MARCHF6, FARS2, KRTAP5-10, ZNF528, SLAMF6,
PCDHA4, BCAM, GLIS2, ZNF765, ARSI, C1QTNF3, LSM14B, MAN2C1, HACL1, PGLYRP3, SMG5, SCN9A, CDHR1, SLC6A14, THEMIS, ANKK1, CDH3, SLC23A1, PLXDC2, CDH10, GATD1, B4GALNT1, DDX60, POLI, PCDHAC2,
DNMT1, SPATC1, TCHH, ADAMTSL4, CLCN3, PHF10, HSP90B1, CEP295, GK2, WRN, RGMA, ARID3B, SMARCAL1, CDC50A, USH2A, GRID2, ADAM21, DDB2, EIF4G3, VIL1, ENTPD2, AOC2, SPEF2, GTPBP10, SETD2,
FHAD1, SCD, STIL, BTN2A2, ZNF174, HTT, TPSB2, TP63, FRMD4A, DGAT1, PICALM, ABCC2, ATP1A3, VPS13A, OR6N1, NEK9, MEP1B, ECPAS, PYGM, PCDHA7, CHERP, MYO5A, NTHL1, SERPINB4, CD101,
BCOR, SPMAP2, CTDP1, ENAM, MCTP1, APLP2, RND2, LRRC27, DMP1, GPR179, DNAH14, SLC26A11, GBX1, LRP1, SMOC1, CGNL1, PLEKHA6, GOLGA8IP, USP7, FRK, BSN, SERPINA10, LRP2, DOCK5, PLCZ1,
NPAS2, PELP1, PDXDC2P-NPIPB14P, SCAPER, MUC19, IRS4, RPGRIP1, SI, AHDC1, OR4F6, KLHDC2, USP26, IGSF10, HECW1, NPPC, MATCAP1, DNAH5, ZSCAN29, PIEZO2, NECAB2, ZNF711, DCTN6, PPIC, ENTHD1, MORC4,
TRAF6, JADE3, CGN, ZNF93, MAP3K5, CACNA1B, SRGAP2, ZNF750, SPTBN5, KMT2C, ICE1, COBL, USP9X, VPS39, WAPL, APOH, PCDHA1, SCYL2, FIGN, SLC35F5, WARS1, STAG1, USE1, WDR62, ELMO3,
CACNA1C, SPAG16, DHRS3, PCDHA10, RB1, CIBAR2, PCDHA12, HOOK2, CYP26C1, SPIN3, TPSD1, ADAMTS12, ZNF66, RPL7L1, SLC7A10, KANK2, DYTN, PRAG1, SACS, TRPM5, KIF1A, CEL, JMJD7-PLA2G4B, PRDM13, SLC25A41,
KIAA0825, FAM47C, OR4B1, LIME1, PCDHA9, RPAP1, ANKHD1-EIF4EBP3, ADAM30, HYKK, ZNF324B, ARHGEF4, SLC6A5, FRMPD1, LMOD2, ANKEF1, NUDT15, ZNF705G, NAV3, PDHA1, ADCY7, NPIPB15, CD163L1, MRPS30, TOX, CNTN3,
CIC, PCDHA2, ADGB, SLC2A13, FZD10, DOK5, GNPTAB, TMPRSS13, EXT2, SIM1, KCNH2, GGT5, TLE3, SUN3, SPTBN4, OSBPL3, TMCC2, MLF1, OBSCN, HPCAL1, BCAT1, STK36, KLKB1, ALDH7A1, ZNF513,
POMZP3, ABHD16A, DET1, CASKIN1, FTCD, BICRAL, CA2, SCN4A, MROH2B, PCDHA5, CYP2A7, CAPN1, GALNT8, DDX52, CTRC, DGAT2L6, PHKA1, HTR2B, NWD2, RAD54B, FKBP6, TARS1, NOTCH2, CELSR3, KCNG4,
GATM, ADGRE2, TRAPPC10, LOC541473, CCL11, THNSL2, SERPINA3, TADA2B, ATN1, NEFM, KIDINS220, OR7A2P, ICAM1, MYPOP, KANK1, IFNA7, SLC13A4, RABL2A, PGP, CEP350, SMYD4, SLC35E3, STAB2, PPP1R3F, GMPR,
ZNF99, BTN2A1, EXOC2, TNFAIP1, WDR33, MCTP2, SLA2, FGD6, SKIC3, IFI27L1, DRC11, PJA1, WDFY4, CSMD3, FCER1A, RBM19, PKD1, PRAMEF11, ST8SIA4, CREB3L2, UBR5, BAHD1, PRMT3, ADAP1, HNRNPC,
MAP1A, CEP162, RBL2, NCF2, CUX1, MGAT4B, FAN1, PCDHA13, DLEC1, RGS5, ATCAY, EHHADH, CEACAM5, PRRC2A, ABCC8, PLEKHA3, CDK5R2, KRT24, TM7SF3, HYDIN, STARD9, CSMD2
